Organism: Dictyostelium discoideum
Source: Gene Ontology annotations
Aspect: biological process
Evidence codes: IEA electronic annotation

Genes annotated directly (1):
- strap (WD40 repeat-containing protein): involved in, IEA

Further genes annotated to more specific terms (243):
DDB_G0269926, DDB_G0270734, DDB_G0291328, DDB_G0283063, DDB_G0290989, DDB_G0278105, spf27, ireA, prpf8, thoc2, sf3b4, DDB_G0268774, pelo, lsm6, snd1, prpf39, DDB_G0278757, DDB_G0293190, u2af1, ubl5, DDB_G0283361, irlF-1, DDB_G0278819, prp18, lsm7,
DDB_G0280259, DDB_G0281623, plrg1, prpf4, DDB_G0277211, gemin5, snrpB2, lsm1, irlC, DDB_G0278233, prpf3, DDB_G0278479, eftud2, prp40, DDB_G0284587, DDB_G0289053, DDB_G0269370, DDB_G0281687, lsm8, prpf31, thoc7, prpf38b, DDB_G0275859, sf3b2, xab2,
irlF-2, cypE, isy1, capB, DDB_G0291310, DDB_G0286697, DDB_G0275203, smg1, cpsf3, aqr, stip-2, txnl4a, snrp70, slu7, DDB_G0283901, cdc40, DDB_G0267796, sf3b3, upf1, irlB-1, slbp, dhx8, exosc10, DDB_G0271832, DDB_G0280363,
DDB_G0271396, smu1, sf3b1, DDB_G0268244, DDB_G0287979, DDB_G0272997, sf3a3, srrm1, DDB_G0294559, crop, lsm2, DDB_G0295793, helB2, DDB_G0277761, tra2, pan3, clp1, helD, DDB_G0292108, DDB_G0289933, cpsf4, DDB_G0281621, ddx41, pcf11, xrn1,
pabpn1, mrt4, helB1, DDB_G0293614, DDB_G0293064, DDB_G0281431, DDB_G0290307, DDB_G0288469, DDB_G0281619, sky1, DDB_G0272470, pus3, DDB_G0284577, DG1091, DDB_G0289547, prpf4B, DDB_G0290877, DDB_G0270096, ascc3l, prp19, DDB_G0279003, ddx20, DDB_G0280251, DDB_G0288241, rpb1,
DDB_G0270450, DDB_G0292240, DDB_G0271100, sf3a2, DDB_G0269778, snrpA1, DDB_G0285233, irlE, DDB_G0288089, DDB_G0280121, cdc5l, snrpF, ddx17, cpsf2, nola4, DDB_G0289461, phf5a, DDB_G0281363, cstf3, DDB_G0275365, ncbp1, DG1040, ncbp2, DDB_G0283061, DDB_G0276783,
DDB_G0285269, DDB_G0276855, DDB_G0281181, snrpD3, cstf1, DDB_G0292932, magoh, usp39, DDB_G0275289, DDB_G0292234, DDB_G0293596, xrn2, DDB_G0281261, DDB_G0269278, ddx42, DDB_G0286361, lsm5, DDB_G0291015, DDB_G0268186, DDB_G0279317, irlB-2, DDB_G0274367, uap56, nhp2l1, cwc15-1,
DDB_G0273617, DDB_G0293882, DDB_G0287243, sf1, DDB_G0289453, DDB_G0273137, DDB_G0272871, lsm4, DDB_G0284021, DDB_G0278425, irlD, DDB_G0279593, rnf113, DDB_G0289199, nola2, bud13, pan2, DDB_G0284217, DDB_G0283447, DDB_G0269006, prpf38a, DDB_G0292692, DDB_G0281599, DDB_G0284053, DDB_G0270344,
DDB_G0271962, syf2, prpf6, cwc15-2, u2af2, DDB_G0272056, snrpC, bud31, snrpG, ccdc94, DDB_G0285435, lsm3, dcp2, snrpD1, sf3a1, gemin2, DDB_G0272070, DDB_G0293252, DDB_G0269460, DDB_G0275005, DDB_G0268502, tifA, snwA, DDB_G0286567, irlA,
snrpD2, DDB_G0289921, DDB_G0277383, DDB_G0285991, DDB_G0269300, morg1, DDB_G0285377, DDB_G0272748, snrpE, snrpb, stip-1, pus1, sf3b5, mfap1, DG1074, DDB_G0288673, cwc2, ctnnbl1

GO term: mRNA metabolic process
The chemical reactions and pathways involving mRNA, messenger RNA, which is responsible for carrying the coded genetic 'message', transcribed from DNA, to sites of protein assembly at the ribosomes.
Identifier: GO:0016071
Synonyms: mRNA metabolism
Parent terms: is a RNA metabolic process
Child terms with annotated genes: mRNA processing (176); mRNA catabolic process (68); histone mRNA metabolic process (6); mRNA transcription (1); mRNA modification (6); mRNA methylguanosine-cap decapping (8)
